Organism: Mus musculus
Source: miEAA, GO Annotations indirect mature

microRNAs (39):
- mmu-miR-5101
- mmu-miR-466o-3p
- mmu-miR-669f-3p
- mmu-miR-26a-5p
- mmu-miR-145a-5p
- mmu-miR-425-5p
- mmu-miR-223-3p
- mmu-miR-27b-3p
- mmu-miR-34b-5p
- mmu-miR-126a-3p
- mmu-miR-324-3p
- mmu-miR-146b-5p
- mmu-miR-329-3p
- mmu-miR-129-5p
- mmu-miR-692
- mmu-miR-190a-5p
- mmu-miR-211-5p
- mmu-miR-717
- mmu-miR-15a-5p
- mmu-miR-204-5p
- mmu-miR-1969
- mmu-let-7a-5p
- mmu-miR-24-3p
- mmu-miR-340-5p
- mmu-miR-362-3p
- mmu-miR-122-5p
- mmu-miR-466i-3p
- mmu-miR-466f-3p
- mmu-miR-1897-5p
- mmu-miR-335-3p
- mmu-miR-181a-5p
- mmu-miR-128-3p
- mmu-miR-421-3p
- mmu-miR-34a-5p
- mmu-miR-23b-3p
- mmu-miR-17-5p
- mmu-miR-335-5p
- mmu-miR-3097-3p
- mmu-miR-466m-3p

microRNA set: endothelial cell activation (GO:0042118)
